# Ubiquitin (UB)

Organism: Drosophila melanogaster
Source: FlyBase gene groups

Members (5):
- RpS27A (Ribosomal protein S27A)
- Ubi-p5E (Ubiquitin-5E)
- Ubi-p63E (Ubiquitin-63E)
- CG11700 (uncharacterized protein)
- RpL40 (Ribosomal protein L40)

Identifier: FBgg0000568
Parent terms: subgroup of Ubiquitin-like proteins (UBL)
